Organism: Gallus gallus
Source: miRDB v6.0
Method: targets predicted by MirTarget, scored from 50 to 100; a score above 80 is most likely real

Predicted targets, score 80 to 90 (37):
APOOL, AUH, BAZ2B, BECN1, CA3, CPSF2, CTNNA2, DENND3, EFCAB11, ERBIN, ERMN, ETAA1, F2, FOXN2, GAD2, IL1RAP, KAT6B, KCNT2, LDHA, LRRTM1, LUC7L3, MEMO1, MSC, NCKAP1, OMA1,
PEX14, PPP3CA, PRDX6, PTH, RAP1B, RNF2, SLCO4C1, TOE1, TOX, TRIP11, TTPAL, VEZT

Predicted targets, score 90 to 100 (16):
- ATP2A2 (ATPase sarcoplasmic/endoplasmic reticulum Ca2+ transporting 2)
- GLRA3 (glycine receptor alpha 3)
- USP42 (ubiquitin specific peptidase 42)
- IVNS1ABP (influenza virus NS1A binding protein)
- UGCG (UDP-glucose ceramide glucosyltransferase)
- PLXNA4 (plexin A4)
- HEBP2 (heme binding protein 2)
- WDR77 (WD repeat domain 77)
- GPT2 (glutamic--pyruvic transaminase 2)
- TTK (TTK protein kinase)
- PELI3 (pellino E3 ubiquitin protein ligase family member 3)
- ANKIB1 (ankyrin repeat and IBR domain containing 1)
- PPM1G (protein phosphatase, Mg2+/Mn2+ dependent 1G)
- GPRC5B (G protein-coupled receptor class C group 5 member B)
- CDC42 (cell division cycle 42)
- PIGB (phosphatidylinositol glycan anchor biosynthesis class B)

Transcript models since retired from RefSeq, score 80 or more (38):
XM_004938815, XM_004944962, XM_004949879, XM_015278050, XM_015278051, XM_015278073, XM_015282673, XM_015282674, XM_015283234, XM_015288302, XM_015288303, XM_015290136, XM_015290139, XM_015290140, XM_015290143, XM_015290144, XM_015290145, XM_015290147, XM_015290641, XM_015291181, XM_015293944, XM_015294262, XM_015294263, XM_015294264, XM_015294265,
XM_015294493, XM_015294773, XM_015294793, XM_015294795, XM_015294798, XM_015295412, XM_015295415, XM_015296825, XM_015301230, XM_416018, XM_420527, XM_424470, XM_429413

microRNA: gga-miR-1638
